Transcription factor: IRF2 (interferon regulatory factor 2)
Species: Homo sapiens
Database: ChEA3 tissue library, urinary
Content: genes co-expressed with the factor in samples of this tissue

Co-expressed genes (300):
ELF1, DAPP1, ETV6, CCSER2, CCR5, STAT5A, KMT2E, HBP1, PRDM1, MBNL2, TAOK3, PIK3CG, BICRAL, PRDM2, TCP11L2, NFKB1, HIVEP2, MBNL1, FEM1C, RNF111, PIK3CA, CYLD, CTSS, AMPD3, LRRFIP1,
CBLB, CYTIP, PDE4B, PNRC1, TRANK1, FGR, SLC12A6, KLF3, ITSN2, FCHSD2, SLAIN2, LCP2, SP100, RIN2, SLFN5, ABCA1, DOCK10, NFE2L2, SLAMF1, GBP2, BMPR2, LYST, CD96, ERN1, FRYL,
DGKA, CNOT6L, HIVEP1, PTPRC, ARID5B, ATXN7, CNST, CLOCK, RAB7A, JAK2, CPA3, MOB3C, NECTIN4-AS1, MBP, RASSF5, RAB8B, PRKCH, GEM, INPP5D, NFATC2, MAP3K8, PID1, IKZF1, ETS1, ZCCHC2,
EVI2B, MARF1, FCMR, ABI1, MYO1G, ARPC2, NR4A2, JAML, HDC, SERTAD2, CEMIP2, P2RY10, PIK3R1, CXCR6, IL1R1, TUT7, ARAP2, AKAP13, GRAP2, LHFPL2, ZEB2, MAML2, CASP4, TET2, EFCAB14,
CTLA4, SEC24B, IL16, SAMD3, PLEK, PIK3R5, WIPF1, SATB1, SNX20, CDC42SE2, BTK, CD53, KDM7A, RAPH1, BHLHE40, SMARCA2, TOB1, GSK3B, CTSG, PMP22, ELK4, AFTPH, SUSD6, GCSAML, CLEC2D,
LCP1, MMP19, SLA, GVINP1, MTF1, TLK1, BRD10, MTCO1P11, FNDC3B, CD2, LRRC18, KDM3A, PTPRE, FCER1G, PUM2, RNF19B, IL2RG, KLF7, TRIP12, CLIC2, AQP9, IL10RA, SLMAP, USF3, TRAF3IP3,
CARD6, IL1RN, STK38, TMEM131, PHF11, MBD2, TNFSF8, RNF149, PTPN6, FOSL2, NFKBIA, TRAT1, RASA2, DPYD, ELL2, TLR1, TNFAIP3, YPEL5, P2RY13, SWAP70, BTN3A3, PRG4, MTRNR2L6, LY75, LPXN,
AAK1, TMEM127, JMJD1C, MFSD6, PNPLA8, BMP2K, CTD-2370N5.3, DOCK9, CST7, ZC3H12C, CMA1, MEDAG, DOCK2, NR1D1, CLEC2B, CD40LG, TIGIT, KLHL20, KCNA3, FOXP1, SOS1, SP140L, NCOA3, IL7R, STAT6,
BTG1, TIPE2, SUMO4, PITPNC1, AOAH, PARP8, BLTP1, DOCK8, ARHGAP26, MTRNR2L7, CERT1, ARHGAP30, RP11-393I2.2, RFX7, RAB6A, RP11-43D4.2, TANK, ERBIN, ITGAX, RP11-792A8.3, ASH1L, INO80D, RP11-470B22.1, HIPK1, RP11-274J7.3,
N4BP1, MRPL53P1, SOS2, WWP1, NCOA1, GSAP, RP11-872D17.8, CLASP1, VCPIP1, TNIP3, EIF4E3, RP11-254B13.4, CX3CR1, GLIS3, WASL, TGFB3, ADPRH, MTRNR2L5, CSGALNACT2, RASSF6, PTK2B, CHMP3, CCRL2, BCL6, ALOX5AP,
RAB22A, ARHGAP25, CD180, KIF16B, CCR2, CFH, HCLS1, KPNA4, RNF13, STIM2, EPS8, RGS2, DENND2D, RP11-274B21.1, SESTD1, CSF2RB, CMIP, CHD2, ZFP36L1, FYB1, LAPTM5, ASXL2, RPS3P2, SNX33, IL1B,
ZNF800, RGS17P1, SPRED2, SGMS1, CTC-287O8.1, SMAD3, RC3H1, LRRC25, ATP5MFP6, TENT5C, MXD1, PTGS2, SRGN, DTHD1, GBP4, HCK, INHBA, CRYBG1, FOXO1, IL2RA, RPL36AP15, DNAJC3, ZMYND11, RP11-391L3.5, ACVR1
